Gene set: MP:0002001 blindness
Species: Mus musculus
Database: Enrichr library MGI Mammalian Phenotype 2017
Set type: genes associated with a phenotype

Genes (22):
- Cacna1f (calcium channel, voltage-dependent, alpha 1F subunit)
- Cdkn2a (cyclin dependent kinase inhibitor 2A)
- Cisd2 (CDGSH iron sulfur domain 2)
- Clcn3 (chloride channel, voltage-sensitive 3)
- Crx (cone-rod homeobox)
- Ctnnb1 (catenin beta 1)
- Ctsd (cathepsin D)
- Dnajc5 (DnaJ heat shock protein family (Hsp40) member C5)
- Eda (ectodysplasin-A)
- F3 (coagulation factor III, tissue factor)
- Mertk (MER proto-oncogene tyrosine kinase)
- Ndufs4 (NADH:ubiquinone oxidoreductase core subunit S4)
- Nr2e1 (nuclear receptor subfamily 2, group E, member 1)
- Pax6 (paired box 6)
- Pde6b (phosphodiesterase 6B, cGMP, rod receptor, beta polypeptide)
- Pla2g6 (phospholipase A2, group VI)
- Ppt1 (palmitoyl-protein thioesterase 1)
- Scd1 (stearoyl-Coenzyme A desaturase 1)
- Sdccag8 (serologically defined colon cancer antigen 8)
- Slc17a7 (solute carrier family 17 (sodium-dependent inorganic phosphate cotransporter), member 7)
- Slc4a3 (solute carrier family 4 (anion exchanger), member 3)
- Stra6 (stimulated by retinoic acid gene 6)
